GO term: negative regulation of immune response
Species: Bos taurus
Database: Gene Ontology annotations
Description: Any process that stops, prevents, or reduces the frequency, rate or extent of the immune response, the immunological reaction of an organism to an immunogenic stimulus.
Identifier: GO:0050777
Synonyms: down regulation of immune response; down-regulation of immune response; downregulation of immune response
Parent terms: is a negative regulation of immune system process; is a negative regulation of response to stimulus; is a regulation of immune response
Regulates: negatively regulates immune response
Child terms with annotated genes: negative regulation of adaptive immune response (29); negative regulation of type 2 immune response (6); negative regulation of immune response to tumor cell (8); negative regulation of inflammatory response to antigenic stimulus (1); negative regulation of humoral immune response (7); negative regulation of mast cell activation involved in immune response (2); negative regulation of T-helper cell differentiation (13); negative regulation of innate immune response (46)
Aspect: biological process
Evidence codes: IEA electronic annotation; ISS sequence or structural similarity

Genes annotated directly (3):
- FOXP3 (forkhead box P3): involved in, IEA
- MC5R (melanocortin 5 receptor): involved in, ISS; IEA
- PDCD1 (programmed cell death 1): involved in, IEA

Further genes annotated to more specific terms (79):
- ACOD1 (aconitate decarboxylase 1)
- ALOX15 (arachidonate 15-lipoxygenase)
- ANXA1 (annexin A1)
- ARG2 (arginase 2)
- ARRB2 (arrestin beta 2)
- ASCL2 (achaete-scute family bHLH transcription factor 2)
- BCL6 (BCL6 transcription repressor)
- C4BPA (complement component 4 binding protein alpha)
- CACTIN (cactin, spliceosome C complex subunit)
- CD274 (CD274 molecule)
- CD46 (CD46 molecule)
- CD69 (CD69 molecule)
- CD80 (CD80 molecule)
- CEP63 (centrosomal protein 63)
- CLU (clusterin)
- CNOT7 (CCR4-NOT transcription complex subunit 7)
- DCST1 (DC-STAMP domain containing 1)
- DHX58 (DExH-box helicase 58)
- DRD2 (dopamine receptor D2)
- DTX4 (deltex E3 ubiquitin ligase 4)
- ENPP3 (ectonucleotide pyrophosphatase/phosphodiesterase 3)
- FAM3A (FAM3 metabolism regulating signaling molecule A)
- FER (FER tyrosine kinase)
- FOXJ1 (forkhead box J1)
- GRB2 (growth factor receptor bound protein 2)
- GRN (granulin precursor)
- IL27RA (interleukin 27 receptor subunit alpha)
- IL33R (interleukin 33 receptor)
- IL4I1 (interleukin 4 induced 1)
- IRAK3 (interleukin 1 receptor associated kinase 3)
- ISG15 (ISG15 ubiquitin like modifier)
- JAK3 (Janus kinase 3)
- KLRD1 (killer cell lectin-like receptor subfamily D, member 1)
- LAG3 (lymphocyte activating 3)
- LOC616002 (membrane cofactor protein)
- LOXL3 (lysyl oxidase like 3)
- LYAR (Ly1 antibody reactive)
- MAPK3 (mitogen-activated protein kinase 3)
- METTL3 (methyltransferase 3, N6-adenosine-methyltransferase complex catalytic subunit)
- MMP12 (matrix metallopeptidase 12)
- MUL1 (mitochondrial E3 ubiquitin protein ligase 1)
- NCKAP1L (NCK associated protein 1 like)
- NECTIN2 (nectin cell adhesion molecule 2)
- NECTIN4 (nectin cell adhesion molecule 4)
- NLRC5 (NLR family CARD domain containing 5)
- NMI (N-myc and STAT interactor)
- OTOP1 (otopetrin 1)
- PARP1 (poly(ADP-ribose) polymerase 1)
- PARP14 (poly(ADP-ribose) polymerase family member 14)
- PIM1 (Pim-1 proto-oncogene, serine/threonine kinase)
- PSMA1 (proteasome 20S subunit alpha 1)
- PTPN2 (protein tyrosine phosphatase non-receptor type 2)
- PTPRC (protein tyrosine phosphatase receptor type C)
- RC3H1 (ring finger and CCCH-type domains 1)
- RC3H2 (ring finger and CCCH-type domains 2)
- SAMHD1 (SAM and HD domain containing deoxynucleoside triphosphate triphosphohydrolase 1)
- SERPINB9 (serpin family B member 9)
- SERPING1 (serpin family G member 1)
- SFN (stratifin)
- SMAD7 (SMAD family member 7)
- SOCS5 (suppressor of cytokine signaling 5)
- STAT2 (signal transducer and activator of transcription 2)
- TBX21 (T-box transcription factor 21)
- TGFB1 (transforming growth factor beta 1)
- TIGIT (T cell immunoreceptor with Ig and ITIM domains)
- TNFAIP3 (TNF alpha induced protein 3)
- TRAFD1 (TRAF-type zinc finger domain containing 1)
- TREX1 (three prime repair exonuclease 1)
- TRIM21 (tripartite motif containing 21)
- TYRO3 (TYRO3 protein tyrosine kinase)
- UFL1 (UFM1 specific ligase 1)
- USP15 (ubiquitin specific peptidase 15)
- USP38 (ubiquitin specific peptidase 38)
- USP5 (ubiquitin specific peptidase 5)
- VSIG4 (V-set and immunoglobulin domain containing 4)
- YTHDF2 (YTH N6-methyladenosine RNA binding protein F2)
- YWHAZ (tyrosine 3-monooxygenase/tryptophan 5-monooxygenase activation protein zeta)
- ZC3H12A (zinc finger CCCH-type containing 12A)
- ZDHHC18 (zinc finger DHHC-type palmitoyltransferase 18)
